Set: 20860821-TableS5
Species: Homo sapiens
Database: Harmonizome dataset GeneSigDB Published Gene Signatures
Study: PMID:20860821
Link: http://genesigdb.org/genesigdb/signaturedetail.jsp?signatureId=20860821-TableS5
Set type: PubMedID
Association: gene-PubMedID associations by PubMedID of publication reporting gene signature
Measurement: association by data aggregation

Genes (792):
ABCA2, ABCC3, ABCC6, ABHD12, ABTB3, ACO1, ACOT7, ACOX1, ADAM21, ADCK1, ADORA1, AGMAT, AGO2, AGPAT2, ALB, ALDH3B1, ALPK1, ALS2, AMPD3, ANG, ANGPTL1, ANKRD44, ANXA13, APBB1IP, APH1A,
APOB, APOBEC2, APOD, AQP1, AQP3, AQP8, ARF5, ARHGAP29, ARHGAP45, ARHGEF1, ARHGEF3, ARHGEF5, ARHGEF9, ARID4A, ARIH2, ART1, ARV1, ASB1, ASB8, ASB9, ASRGL1, ASXL2, ATF5, ATG10, ATN1,
ATOSB, ATP13A2, ATP6V1B2, ATP8B1, ATP8B2, B2M, B4GALT3, BACE2, BACH2, BAG2, BANK1, BBLN, BCAN, BCL2L11, BCL2L12, BCL2L14, BKGD, BLK, BLOC1S1, BLOC1S4, BMP2K, BNC2, BNIP3, BOC, BPHL,
BPNT1, BRD2, BRD4, BRMS1L, BRWD1, BTBD9, BTD, C18ORF21, C1GALT1, C1orf210, C1QTNF5, C7orf25, CA2, CAB39L, CACNA1D, CALB2, CAMK1D, CAMK2D, CAMKV, CAMSAP3, CAPN1, CAPN12, CAPZB, CASP8, CASR,
CCDC191, CCDC57, CCDC92, CCKBR, CCL4, CCR7, CCT6A, CD200, CD34, CD37, CD40, CD48, CD58, CD79A, CD79B, CD82, CD84, CD8A, CDC23, CDC42BPB, CDCA2, CDIP1, CDIPT, CDKN3, CENPA,
CEP170B, CEP72, CFLAR, CHD9, CHEK1, CHGA, CHMP4C, CHRM5, CHRNB1, CKMT1A, CLCN3, CLCNKB, CLDN6, CLIC5, CLK2, CLK3, CLPB, CLUH, CNKSR1, CNOT4, COG6, COL11A2, COL4A2, COLEC12, COPRS,
COQ10A, COQ4, COX10, COXFA4L3, CPA3, CPNE5, CPOX, CPSF1, CPSF4, CREG1, CRIP1, CRIPT, CRLF3, CRTAP, CRYL1, CSNK1A1, CSNK1D, CTDSP1, CTSC, CTSK, CXCL10, CXCL9, CYB561, CYLD, CYP8B1,
DACT2, DBNDD2, DBT, DCP1B, DDX6, DENND1C, DENND4B, DENND4C, DGCR2, DGKZ, DHCR7, DHRS4, DHRS7B, DHTKD1, DIRAS3, DMPK, DMXL2, DNAAF4, DNAAF5, DNAJB13, DNAJC12, DNASE2, DNPEP, DOCK9, DPYSL4,
DPYSL5, DRC3, DTX1, DUS1L, DUSP18, DVL1, E2F3, ECHDC1, EEF2K, EGLN1, EGR4, EMC1, EML2, ENPP3, ENSA, ENTPD1, ENTPD6, EPB41, EPHA1, EPHA10, EPN1, EPN3, EPS8L2, ERICH5, ERO1A,
ESRRA, EVI2B, EXOSC6, EXT2, F2RL1, FAAP100, FAM117A, FAM222A, FAM3A, FAM3B, FAP, FBP1, FBXL17, FBXL3, FBXW7, FGD2, FGD5, FGFR1, FGL2, FLCN, FLOT1, FOXK1, FRY, FUCA1, FUT6,
FXYD3, FXYD5, FZD6, FZR1, GABBR1, GABBR2, GALM, GALNT10, GALNT6, GAPVD1, GATA2, GATAD1, GATD1, GDPD1, GET1, GGA1, GGT6, GKAP1, GLB1, GLB1L, GLO1, GNAI2, GNG7, GNL3L, GOLGA2,
GPC3, GPR6, GRIN2C, GRK2, GRK5, GRPR, GRSF1, GSN, GSTT1, HAGH, HCLS1, HDAC11, HDC, HEMGN, HERC6, HIP1R, HIRA, HIVEP2, HLA-B, HLA-C, HOXD1, HPGD, HR, HSPA4L, HTATIP2,
IDH3A, IDI2, IFRD1, IFRD2, IGF2, IKBKB, IL16, IL17RA, IL22RA1, IL27RA, ILDR1, INPP4B, INSM1, IPO13, IPO7, IQCE, IQSEC2, IRF1, ITGA2, ITGA7, ITGB2, ITK, ITM2A, KAZALD1, KBTBD2,
KCNK10, KCNMA1, KCNMB2, KCTD1, KHDRBS3, KIAA0513, KIF23, KIF3A, KIFC2, KIFC3, KL, KLC4, KLHL18, KLHL27, KLK7, KMO, KREMEN1, KRT1, LAIR1, LAMP2, LAS1L, LCK, LDB1, LEFTY2, LHX3,
LMAN1, LMTK1, LONRF3, LOX, LPXN, LRCH3, LRRFIP2, LTAP1, LTV1, LYSMD2, LYST, MADD, MAG, MAGI1, MAGI3, MAML3, MAN2A1, MAN2B2, MAP2K1, MAP2K3, MAP2K5, MAP3K13, MAP3K5, MAP3K9, MAPK13,
MAPK9, MARCHF8, MAZ, MBD2, MBD3, MBNL2, MCM3, MCM6, MDH1B, MED28, MEN1, MET, MGAT4A, MGAT5, MGST1, MIA2, MIDN, MIMS2, MINDY1, MLLT6, MOAP1, MPP7, MRAS, MRC1, MRGBP,
MRPL24, MRPL28, MRPS2, MSI2, MT1H, MTARC2, MTRR, MUC13, MUC6, MXRA5, MYO1C, MYO5A, MYRF, NDRG2, NDRG3, NEIL1, NELFA, NFIA, NFKB1, NIPA2, NKAPD1, NMB, NME6, NMI, NOTCH4,
NPLOC4, NR4A1, NR5A2, NRF1, NSMF, NUDT16L1, NUMBL, NUP210, NUP58, NXT2, OAT, OLFM1, OPTN, ORMDL3, OSGEP, PACS2, PAK1IP1, PALMD, PAPPA2, PARN, PARP2, PATJ, PCDH12, PCDHB14, PCYT1B,
PCYT2, PDCD2, PDCD4, PDE4C, PDGFRL, PDK4, PDLIM1, PDZD11, PECR, PEX14, PEX16, PGCKA1, PGF, PGLYRP4, PGPEP1, PHACTR4, PHC3, PHF6, PHKB, PIGO, PIK3C2A, PIK3C3, PIK3R2, PIM3, PIP5K1B,
PIPOX, PITPNC1, PJA1, PKIB, PKN2, PKP3, PLA2G1B, PLA2G4B, PLAC8, PLCB1, PLCG2, PLCH1, PLCL2, PLCXD2, PLEKHA1, PLEKHG5, PLLP, POLQ, POLR2L, POLR3H, PPARD, PPCS, PPIC, PPM1K, PPP1CB,
PPP1R16A, PPP2R2B, PRAF2, PRIMA1, PRKAR2A, PRKCSH, PRLR, PRR11, PRR13, PRRG1, PRRG4, PRSS8, PSG9, PSMA4, PSMC6, PTBP3, PTCRA, PTP4A1, PTPN1, PTPN18, PTPN23, PTPN4, PTPRC, PTPRN, PTPRN2,
PWWP3B, PXN, QNG1, RAB11FIP5, RAB17, RAB32, RAB3IP, RAB5IF, RABL6, RAD50, RAI2, RALGPS1, RAMP1, RAMP3, RAP2C, RAPGEF5, RASGRP2, RASSF2, RASSF3, RCCD1, RDX, REEP4, REG3A, REG3G, REL,
REPS2, RFLNB, RFX1, RGN, RGS1, RHCE, RHOH, RIGI, RIOK3, RIPK3, RIPOR1, RND3, RNF103, RNF125, RNF7, ROGDI, RPN1, RPP14, RPS6KA4, RPS6KA5, RSBN1, RTTN, RYK, S100A14, S100A4,
S100A9, SAP130, SATL1, SC5D, SCML4, SCNN1A, SDHC, SEC23A, SEC23B, SECISBP2, SELENOW, SEMA4B, SEPTIN8, SERPINA5, SERPINI1, SESN1, SESN2, SETDB2, SEZ6L2, SFRP5, SFTPB, SH2D3A, SH2D3C, SH3BP2, SHANK3,
SHB, SIPA1L2, SIRAL1, SIRT2, SIRT6, SIRT7, SIT1, SKIL, SLBP, SLC12A1, SLC12A6, SLC1A4, SLC22A17, SLC22A5, SLC25A37, SLC25A4, SLC26A11, SLC2A11, SLC2A9, SLC31A1, SLC35B1, SLC35E1, SLC35G2, SLC35H1, SLC39A3,
SLC3A1, SLC45A3, SLC52A2, SLC5A5, SLC6A13, SLC7A1, SLC9A1, SLCO2B1, SMARCA2, SMARCA4, SMPD1, SNAP25, SNX22, SPATA2, SPIB, SPIN3, SPR, SPRR4, SPTLC1, SREBF1, SREBF2, SSTR2, ST14, ST6GALNAC5, ST8SIA3,
STAG2, STARD10, STAT4, STC1, STK32C, STK33, STRIP1, STRN3, STXBP5L, SUCLA2, SUCLG2, SUGT1, SULF2, SUMF2, SUPT6H, SUSD1, SYN2, SYNE2, SYNJ2BP, SYTL1, TAF15, TAF5, TAFAZZIN, TAGAP, TAGLN3,
TATDN1, TBC1D10B, TBC1D10C, TBX19, TBX6, TCEAL2, TCF7, TCL1A, TCN2, TENT2, TEPSIN, TERF2, TES, TFF3, TGFBI, TGOLN2, THBS2, THBS4, THOC2, THOC7, THRA, THTPA, TIGD2, TIMM22, TJAP1,
TJP2, TKFC, TM7SF2, TMED3, TMED5, TMEM116, TMEM17, TMEM39A, TMEM50B, TMEM74, TMPRSS13, TMPRSS6, TNFAIP2, TNFAIP6, TNFRSF14, TNS1, TOM1L2, TOMM7, TOR1B, TP53I13, TPD52, TPM3, TRADD, TRIM10, TRIM14,
TRIP6, TSHZ1, TSHZ3, TSPAN31, TSPAN8, TSPAN9, TSPOAP1, TSPYL5, TTF1, TTLL12, TYW1, UBTF, UCHL1, UCK1, UGP2, UHRF1, UNC13B, UPK1B, USP20, USP35, VAMP8, VEGFB, VPS13A, VPS53, WDFY1,
WDFY2, WDR1, WDR59, WIF1, WIZ, WNK2, WNT6, WWC3, XK, YIPF2, ZBTB10, ZC3H14, ZCCHC4, ZCCHC8, ZDHHC13, ZDHHC8, ZFP3, ZFP91, ZFPM2, ZFYVE19, ZFYVE21, ZNF10, ZNF23, ZNF236, ZNF24,
ZNF271P, ZNF274, ZNF430, ZNF468, ZNF479, ZNF580, ZNF583, ZNF654, ZNF669, ZNF700, ZNF706, ZNF710, ZNFX1, ZNHIT3, ZNRF2, ZSCAN32, ZXDC
